Organism: Mus musculus
Source: miEAA, miRBase Chromosomes precursor

microRNAs (64):
mmu-mir-181a-1, mmu-mir-29b-2, mmu-mir-6546, mmu-mir-6348, mmu-mir-6344, mmu-mir-1928, mmu-mir-488, mmu-mir-5103, mmu-mir-1927, mmu-mir-26b, mmu-mir-5104b, mmu-mir-206, mmu-mir-1231, mmu-mir-350, mmu-mir-215, mmu-mir-12178, mmu-mir-12179, mmu-mir-6896, mmu-mir-6903, mmu-mir-7681, mmu-mir-1981, mmu-mir-6345, mmu-mir-6904, mmu-mir-3962, mmu-mir-6353,
mmu-mir-6346, mmu-mir-149, mmu-mir-6343, mmu-mir-6352, mmu-mir-3473c, mmu-mir-6899, mmu-mir-133b, mmu-mir-7682, mmu-mir-29c, mmu-mir-6349, mmu-mir-128-1, mmu-mir-199a-2, mmu-mir-30c-2, mmu-mir-664, mmu-mir-7683, mmu-mir-6350, mmu-mir-5126, mmu-mir-6900, mmu-mir-214, mmu-mir-135b, mmu-mir-1843b, mmu-mir-6351, mmu-mir-181b-1, mmu-mir-375, mmu-mir-6897,
mmu-mir-6354, mmu-mir-6901, mmu-mir-205, mmu-mir-8096, mmu-mir-6347, mmu-mir-6342, mmu-mir-30a, mmu-mir-3473f, mmu-mir-6902, mmu-mir-3535, mmu-mir-6898, mmu-mir-194-1, mmu-mir-6341, mmu-mir-8114

microRNA set: Chromosome 1
